# PMC3041769-pone.0016596.s002.xls-table S2 - REC1 Up Or down-Symbol

Organism: Homo sapiens
Source: Enrichr library Rummagene signatures
Set type: gene sets mined from supplementary tables of open-access papers
Resource: https://rummagene.com/

Labelled up (398):
ABI3, ACSL1, ADCY7, ADD3, ADGRG5, ADO, ADRB2, AFF1, AFF3, AKAP12, ALAD, ALOX5, ALOX5AP, ANKRD13B, ANLN, AP1S3, AP3B1, APBB1IP, ARHGAP27, ARHGAP9, ARID4A, ARID5B, ASCL1, ASF1A, ASNS,
ASPM, ASPNAT, ATAD3A, ATAD3B, ATAD3C, ATG16L2, ATOSA, ATP13A3, ATP2A3, ATP8B1, B3GALNT1, BACE2, BANK1, BATF3, BCAR3, BCL2A1, BHLHE40, BHLHE41, BLK, BNIP3L, BPNT2, CA8, CAPN1, CARHSP1, CASP1,
CAT, CCDC191, CCDC50, CCDC88A, CCNG2, CD3G, CD44, CD55, CD69, CD72, CD79B, CDC25B, CDC25C, CDC42EP3, CDKN2C, CEBPA, CEP70, CEP97, CFLAR, CHST11, CLEC4A, CLIC4, CMTR1, CNR1, COBLL1,
CPED1, CTDSP2, CUL4B, CYBB, CYRIA, CYSLTR1, CYTIP, DAAM1, DAPP1, DCAF12, DCAF4, DCAF4L1, DCAF4L2, DDB2, DDX31, DDX59, DEPDC1, DHTKD1, DMPK, DPYSL2, DSE, DST, DTX4, DUSP10, DUSP5,
E2F2, E2F7, E2F8, EBF1, ECI2, EHD4, EPOP, ETFRF1, ETS1, ETV1, EVI2B, EXOSC4, F2R, FAABTP, FADS3, FAM168A, FAM241A, FAM89A, FCGR2A, FCGR2B, FCGR2C, FCHSD2, FCRLA, FGD3, FMNL1,
GAPT, GFOD1, GKAP1, GLIPR1, GLRX, GLS, GNG2, GPR137B, GPRC5C, GPSM2, H1-4, H2AC4, H2AC8, HDAC4, HK2, HMMR, HOXC6, HSD17B11, ICOSLG, IER3, IFRD2, IFT80, IFT81, IGF2R, IKZF2,
IL10RA, IL4I1, IL4R, IL6R, INSIG1, INSR, IQSEC1, IRF2BP2, IRF4, ITGB7, JAM2, KBTBD3, KCNMB4, KDM6B, KIF20A, KIF4A, KIF4B, KLF10, KLF16, KLF2, KLHDC4, KLHL14, KMO, KRABD5, KRCC1,
KYNU, LGR4, LIN52, LITAF, LIX1L, LRRK2, LY96, LYAR, MAFG, MAFK, MAML2, MAP1A, MAP2K3, MAP3K1, MAP3K7CL, MAPKAPK2, MATK, MB21D2, MBOAT2, MBP, MDFIC, MFSD2A, MILR1, MIS18BP1, MNDA,
MNT, MPEG1, MSX1, MTHFD1L, MTMR14, MX1, MX2, MXI1, MYBBP1A, MYO1C, NBR1, NCF1, NCF1B, NCF1C, NCKAP1L, NDFIP2, NEK2, NEXMIF, NFKB2, NLGN4X, NLGN4Y, NLN, NLRC3, NLRP2, NLRP7,
NOP16, NPW, NR2C2, NREP, NSMF, NUDT4, OGA, ORAI2, ORAI3, OSBPL10, OSBPL11, P2RX5, PAN2, PARP4, PBXIP1, PCMTD1, PER1, PFKP, PIKFYVE, PIM3, PKIA, PLD6, PLEKHA1, PLEKHA2, PLK3,
PLXNA1, PNPLA8, PNRC1, POLD4, POLR1B, POLR3GL, POU2AF1, POU2F1, PPAN, PPAN-P2RY11, PRAG1, PRCP, PRKACB, PRR5, PRXL2B, PSIP1, PSMB8, PSMB9, PTGER4, PTPN18, PYHIN1, QRSL1, RAB11FIP4, RABGAP1L, RALGPS2,
RASEF, RASSF6, RCSD1, RFFL, RGS16, RHOBTB3, RILPL2, RIPOR1, RIPOR2, RMI2, RNF125, RNF144B, RNFT2, RNMT, RPS6KA5, RTN4IP1, S100PBP, S1PR1, SAMD10, SAMD9L, SCARB1, SELENOS, SERPINA9, SERPINE2, SERTAD3,
SESN3, SETD7, SGK1, SGPP2, SGTB, SH2D3C, SH3BP2, SH3RF1, SIDT2, SIGLEC10, SIGLEC11, SIGLEC16, SIRPA, SLA, SLC17A9, SLC19A2, SLC29A2, SLC2A6, SLC39A14, SLC39A8, SLC43A3, SLC7A1, SLC7A5, SNAPC4, SNX10,
SNX8, SP110, SP140, SP140L, SPATA2L, SPC24, SPG11, SPIN4, SPRY2, SPTBN1, SRGN, SSBP2, SSBP3, SSPN, STARD4, STAT2, STK3, STK38, STOM, SUSD3, SYT4, TAF4B, TBC1D10C, TBC1D9, TCF19,
TDRKH, TENT5A, TEP1, TESK1, TFEB, TJP2, TLR7, TMC8, TMEM107, TMEM150A, TMEM201, TMEM33, TMPRSS3, TNFAIP2, TNFAIP3, TNFRSF18, TOX2, TP53INP1, TRAF3IP3, TRIB1, TRIB3, TRIM69, TRMT61A, TSPAN31, TSR1,
TTYH3, TXNIP, UBALD1, UBALD2, UCK2, UPP1, USP31, USP36, USP6NL, VASP, VPREB3, WARS1, YBX3, YES1, ZBTB18, ZBTB32, ZC3H12C, ZDHHC9, ZFP36L1, ZMYM3, ZNF341, ZNF362, ZNF711

Study: PMC3041769
